GDP-mannose biosynthetic process
Candida parapsilosis CDC317, Gene Ontology annotations

The chemical reactions and pathways resulting in the formation of GDP-mannose, a substance composed of mannose in glycosidic linkage with guanosine diphosphate.

Identifier: GO:0009298
Synonyms: GDP-mannose anabolism; GDP-mannose biosynthesis; GDP-mannose formation; GDP-mannose synthesis
Parent terms: is a nucleotide-sugar biosynthetic process; is a GDP-mannose metabolic process
Aspect: biological process
Evidence codes: IEA electronic annotation

Genes annotated directly (1):
- PMM1 (phosphomannomutase): acts upstream of or within, IEA
